Disease: Coloboma of lens
Species: Homo sapiens
Database: DisGeNET, curated associations
UMLS: C0344516
Class: Congenital Abnormality

Associated genes (4):
- PAX6 (paired box 6): score 0.30; ORPHANET; 2 papers
- SALL2 (spalt like transcription factor 2): score 0.30; ORPHANET; 1 papers
- FZD5 (frizzled class receptor 5): score 0.30; ORPHANET; 1 papers
- ABCB6 (ATP binding cassette subfamily B member 6 (LAN blood group)): score 0.30; ORPHANET; 1 papers
